# MEIS3 (Meis homeobox 3)

Organism: Homo sapiens
Source: ChEA3 tissue library, heart
Content: genes co-expressed with the factor in samples of this tissue

Co-expressed genes (300):
FSCN1, CCNE1, KLHL17, DBN1, SV2A, PIERCE1, CCDC24, VAT1, TOMM34, SACK1H, SSC4D, LRRC42, PFN1, SLC25A1, SLC25A22, MAGED4B, FBXW9, EIF4EBP1, C8orf58, TM6SF2, TRPC4AP, PTK7, NRBP1, STXBP2, CD276,
ITM2C, CPSF4, SLC26A11, PPP4C, APBA2, KCTD5, STK36, GANAB, IDH1, RNPEP, PABPC1L, LPAR2, GNPDA1, DGKQ, NECTIN2, ERCC2, KDELR1, PGLS, LLGL1, SEPTIN9, UBA1, HSD17B14, TCF3, PRDX4, IFT140,
PTPRF, SLC16A3, SND1, ATP13A1, VWA5A, PKM, GPR108, WHRN, PHF23, HAPLN4, PFKL, PGAM1, PYCR1, MAPK8IP2, CRABP2, SRC, MAPK7, NME4, TRAF7, RAVER1, DLG5, PLIN3, RAB34, ZNF497, SLC26A6,
SCRN1, RASSF7, MTA2, TM9SF4, DDOST, TMEM132A, OTUB2, ZNF837, ELOVL6, RBM15B, AMDHD2, MAGED1, PANX2, FGD1, BLMH, SHKBP1, CORO1B, ABL1, PCSK4, REEP4, CCDC78, XXYLT1, PHF13, SCAMP4, ENO1,
GALE, IGF2BP2, PLPPR3, NACC1, TMEM9, ZSWIM4, ACY1, CERS1, PRKCSH, EHMT2, EFNA4, PRXL2B, NT5C3B, DDR1, ZDHHC12, DDX41, CAD, ERGIC3, PES1, PIGO, CYTH2, PPIB, ATXN7L3, GAREM2, SEC13,
VPS25, KATNB1, CDC42BPG, ZNF425, VAV2, GLMP, PTBP1, NLGN2, RTCB, PYCR3, SIGMAR1, KRT19, ARFIP2, SQLE, PCNX3, TRIP6, LYPLA2, CUL7, STX3, PGAP6, EEIG1, AEN, FAM32A, RPN2, PLPP6,
BAX, KYAT3, YARS1, ARHGEF4, SUFU, NIPSNAP1, GSTZ1, CTXN1, G6PC3, KCNG1, ACAT2, CLIC1, METTL27, ENTREP3, MINPP1, ALDH18A1, MEX3D, CCDC74B, ACTG1, WDR46, ZMYND19, SLC66A1, DPP3, AMH, SLC75A1,
EIF3I, CLBA1, SMO, FKBP1B, LMNB2, TMEM221, CPSF1, EDC3, LDOC1, LPCAT1, EIF4H, MTG1, P3H4, CLMB, CCDC137, LIG1, SMARCA4, SPHK2, PAPSS1, FKBPL, RAB8A, ID3, TMEFF1, MVB12A, SF3B2,
LMAN2, CACNB3, CCAR2, MOV10, CFAP119, FNDC4, RPP25, YKT6, ZNF581, GSTP1, SERPINH1, CLIP3, SLC52A2, ABCA7, SSRP1, COL13A1, CAMSAP3, ARHGAP39, PRMT6, EPS8L2, CNPY3, HCN3, WDR45B, FBXL12, IPO4,
RCE1, SLC37A3, ATP13A2, CSTF2, NAGS, HMGN1, CFL1, VARS1, B4GALNT4, ZNF74, SSR2, ZBTB9, CNOT3, FZD2, TVP23C-CDRT4, CBS, FKBP10, FADS2, CDK5, GYG2, CCDC120, PSMD3, YIF1B, SMARCB1, BBC3,
NPHP4, MORF4L2, ARF3, XKR8, NONO, SNRPB, SPATC1L, EPOP, TTLL12, TUBB, HDAC10, ARL16, PBX4, MKS1, SCARF2, BRSK1, ARHGEF16, OTUD5, PSRC1, GRN, EFNA2, GEMIN4, SLBP, STX1A, KIFC2,
NCS1, BCL2L12, SUPT5H, DHRS13, CTDP1, PIK3R2, RAB38, ACLY, EML4, FASN, DHX34, NLE1, GPRC5C, MOGS, FBXO17, RPS6KA1, ALDH16A1, SLC25A39, IMPDH2, CNIH2, TAF6, PLD3, INTS5, UNC45A, DDB1
